Organism: Mus musculus
Source: TFLink, small- and large-scale evidence

Targets (2):
Gli3, Gli2

Transcription factor: Sufu (SUFU negative regulator of hedgehog signaling)
